Myosin light kinase (MYLK)
Therapeutic Target Database, clinical trial target

Gene: MYLK
Synonyms: smMLCK; Telokin; Myosin light chain kinase, smooth muscle; MYLK1; MLCK210; MLCK1; MLCK; Kinase-related protein; KRP; Endothelial cell (EC) MLCK isoform; EC mlck; 210,000 molecular weight myosin light chain kinase
Class: Kinase
EC number: EC 2.7.11.18
Function: Regulates actin-myosin interaction through a non-kinase activity. Phosphorylates PTK2B/PYK2 and myosin light-chains. Involved in the inflammatory response (e. g. apoptosis, vascular permeability, leukocyte diapedesis), cell motility and morphology, airway hyperreactivity and other activities relevant to asthma. Required for tonic airway smooth muscle contraction that is necessary for physiological and asthmatic airway resistance. Necessary for gastrointestinal motility. Implicated in the regulation of endothelial as well as vascular permeability, probably via the regulation of cytoskeletal rearrangements. In the nervous system it has been shown to control the growth initiation of astrocytic processes in culture and to participate in transmitter release at synapses formed between cultured sympathetic ganglion cells. Critical participant in signaling sequences that result in fibroblast apoptosis. Plays a role in the regulation of epithelial cell survival. Required for epithelial wound healing, especially during actomyosin ring contraction during purse-string wound closure. Mediates RhoA-dependent membrane blebbing. Triggers TRPC5 channel activity in a calcium-dependent signaling, by inducing its subcellular localization at the plasma membrane. Promotes cell migration (including tumor cells) and tumor metastasis. PTK2B/PYK2 activation by phosphorylation mediates ITGB2 activation and is thus essential to trigger neutrophil transmigration during acute lung injury (ALI). May regulate optic nerve head astrocyte migration. Probably involved in mitotic cytoskeletal regulation. Regulates tight junction probably by modulating ZO-1 exchange in the perijunctional actomyosin ring. Mediates burn-induced microvascular barrier injury; triggers endothelial contraction in the development of microvascular hyperpermeability by phosphorylating MLC. Essential for intestinal barrier dysfunction. Mediates Giardia spp. -mediated reduced epithelial barrier function during giardiasis intestinal infection via reorganization of cytoskeletal F-actin and tight junctional ZO-1. Necessary for hypotonicity-induced Ca(2+) entry and subsequent activation of volume-sensitive organic osmolyte/anion channels (VSOAC) in cervical cancer cells. Responsible for high proliferative ability of breast cancer cells through anti-apoptosis. Calcium/calmodulin-dependent myosin light chain kinase implicated in smooth muscle contraction via phosphorylation of myosin light chains (MLC).

Drugs by highest clinical status
Phase 2: ME-3407 (inhibitor)
Investigative: RKI-1447 (inhibitor)
